# mitotic actomyosin contractile ring, distal actin filament layer

Organism: Schizosaccharomyces pombe
Source: Gene Ontology annotations
Aspect: cellular component
Evidence codes: IDA direct assay

The region of the mitotic actomyosin ring containing actin filaments and cross linkers, myosin motors, and connections to the plasma membrane through the intermediate layer. It is further from the plasma membrane than the intermediate layer which it is adjacent to.

Genes annotated directly (5):
- myo2 (myosin II heavy chain myo2): is active in, IDA PMID:28914606
- rlc1 (myosin II regulatory light chain Rlc1): is active in, IDA PMID:28914606
- fim1 (fimbrin): is active in, IDA PMID:28914606
- rad24 (14-3-3 protein Rad24): is active in, IDA PMID:28914606
- act1 (actin): is active in, IDA PMID:28914606

Identifier: GO:0120106
Synonyms: actomyosin contractile ring, distal actin filament layer
Parent terms: is a cellular anatomical structure; part of mitotic actomyosin contractile ring
